Organism: Xenopus tropicalis
Source: Gene Ontology annotations
Aspect: biological process
Evidence codes: IBA biological aspect of ancestor; IEA electronic annotation; ISS sequence or structural similarity

Genes annotated directly (4):
- bzw1 (basic leucine zipper and W2 domains 1): acts upstream of or within, ISS; IEA
- ctif: acts upstream of or within, ISS | involved in, IBA
- klhl25 (kelch like family member 25): acts upstream of or within, ISS
- ncbp1 (nuclear cap binding protein subunit 1): acts upstream of or within, ISS

Genes annotated directly: acts upstream of or within, IEA (4):
eif3k, rwdd3, eif4g2, bzw2

Genes annotated directly: involved in, IBA (8):
eif2ak1 eif2ak2 eif2ak3 impact impact-B mif4gd paip1 pkr2

Further genes annotated to more specific terms (13):
- sh3bgrl (SH3 domain binding glutamate-rich protein like)
- fmr1 (fragile X messenger ribonucleoprotein 1)
- eif2s1
- gigyf2 (GRB10 interacting GYF protein 2)
- dhx29 (DEAH-box helicase 29)
- alkbh1 (alkB homolog 1, histone H2A dioxygenase)
- ago2 (argonaute 2, RISC catalytic component)
- eif2ak4
- gigyf1 (GRB10 interacting GYF protein 1)
- dazl (deleted in azoospermia-like)
- paip2b (poly(A) binding protein interacting protein 2B)
- eif4ebp2
- habp4 (hyaluronan binding protein 4)

GO term: regulation of translational initiation
Any process that modulates the frequency, rate or extent of translational initiation.
Identifier: GO:0006446
Parent terms: is a regulation of translation
Regulates: regulates translational initiation
Child terms with annotated genes: regulation of translational initiation in response to stress (1); negative regulation of translational initiation (8); positive regulation of translational initiation (4); regulation of cytoplasmic translational initiation (2); regulation of translational initiation by tRNA modification (1)
